GO term: glycine metabolic process
Species: Pseudomonas aeruginosa PAO1
Database: Gene Ontology annotations
Description: The chemical reactions and pathways involving glycine, aminoethanoic acid.
Identifier: GO:0006544
Synonyms: glycine metabolism
Parent terms: is a proteinogenic amino acid metabolic process
Child terms with annotated genes: glycine biosynthetic process (4); glycine catabolic process (8)
Aspect: biological process
Evidence codes: IEA electronic annotation

Genes annotated directly (2):
- gcvP1 (glycine dehydrogenase): involved in, IEA
- gcvP2 (glycine dehydrogenase): involved in, IEA

Further genes annotated to more specific terms (10):
gcvT2, gcvH1, gcvH2, PA4796, glyA2, glyA3, gcvT, PA2449, glyA1, PA0902
